fatty acid oxidation
Homo sapiens, miEAA, miRPathDB GO Biological process mature

microRNAs (5):
hsa-miR-126-3p, hsa-miR-130a-3p, hsa-miR-155-5p, hsa-miR-33a-5p, hsa-miR-3678-5p
